Organism: Mus musculus
Source: Mouse Genome Informatics, Mammalian Phenotype annotations of single-gene genotypes

Genes whose perturbation gives this phenotype (20):
- Zap70 (zeta-chain (TCR) associated protein kinase): Zap70<m1Saka>/Zap70<m1Saka> PMID:19841086; Zap70<tm2.1Weis>/Zap70<tm2.1Weis> PMID:19841086
- Dtx1 (deltex 1, E3 ubiquitin ligase): Dtx1<tm1.2Mzl>/Dtx1<tm1.2Mzl> PMID:19592273
- Lck (lck proto-oncogene, Src family tyrosine kinase): Lck<tm1Mak>/Lck<tm1Mak> PMID:10072519
- Was (Wiskott-Aldrich syndrome): Was<tm1Sbs>/Was<tm1Sbs> PMID:17878299
- Ptpn22 (protein tyrosine phosphatase, non-receptor type 22 (lymphoid)): Ptpn22<tm2Achn>/Ptpn22<tm2Achn> PMID:19299707
- Il2rg (interleukin 2 receptor, gamma chain): Il2rg<tm1Cgn>/Il2rg<tm1Cgn> PMID:7831294; Il2rg<tm1Cgn>/Y PMID:7831294; Il2rg<tm1Wjl>/Y PMID:7697543
- Itpkb (inositol 1,4,5-trisphosphate 3-kinase B): Itpkb<tm1Ssch>/Itpkb<tm1Ssch> PMID:14517551
- Ikzf1 (IKAROS family zinc finger 1): Ikzf1<tm1Kge>/Ikzf1<+> PMID:7585946
- Coro1a (coronin, actin binding protein 1A): Coro1a<tm1Jpie>/Coro1a<tm1Jpie> PMID:18345003
- Il21r (interleukin 21 receptor): Il21r<tm1Day>/Il21r<tm1Day> PMID:11970879
- Ptprc (protein tyrosine phosphatase receptor type C): Ptprc<loc>/Ptprc<loc>; Ptprc<tm1Weis>/Ptprc<tm1Weis> PMID:19299707
- Lat (linker for activation of T cells): Lat<tm2.1Mal>/Lat<tm2.1Mal> PMID:12970761; Lat<tm3.1Mal>/Lat<tm3.1Mal> PMID:12970761; Lat<tm4.1Mal>/Lat<tm4.1Mal> PMID:12970761
- Cdk6 (cyclin dependent kinase 6): Cdk6<tm1Phin>/Cdk6<tm1Phin> PMID:19155308
- Il6st (interleukin 6 signal transducer): Il6st<tm1Thir>/Il6st<tm1Thir> PMID:12370259
- Il2 (interleukin 2): Il2<tm1Hor>/Il2<tm1Hor> PMID:1830926
- Cd247 (CD247 antigen): Cd247<tm1Mal>/Cd247<tm1Mal> PMID:10072519
- Orai1 (ORAI calcium release-activated calcium modulator 1): Orai1<tm1Rao>/Orai1<tm1Rao> PMID:18591248
- Nfkbid (nuclear factor of kappa light polypeptide gene enhancer in B cells inhibitor, delta): Nfkbid<tm1Clay>/Nfkbid<tm1Clay> PMID:17641034
- Lcp2 (lymphocyte cytosolic protein 2): Lcp2<tm5(Lat/Lcp2)Gak>/Lcp2<tm5(Lat/Lcp2)Gak> PMID:19380761
- Fyn (Fyn proto-oncogene, Src family tyrosine kinase): Fyn<tm1Sor>/Fyn<tm1Sor> PMID:1387588; Fyn<tm1Rmp>/Fyn<tm1Rmp> PMID:1516132

Phenotype: abnormal thymocyte activation
anomaly in the process of producing activated thymocytes from naive thymocytes
Identifier: MP:0003850
Parent terms: is a abnormal T cell activation; is a abnormal thymus physiology
